# centronuclear myopathy 4

Organism: Rattus norvegicus
Source: Rat Genome Database disease ontology annotations
Evidence codes: ISO sequence orthology

An autosomal dominant centronuclear myopathy that has material basis in heterozygous mutation in CCDC78 on 16p13.3.

Genes annotated directly (1):
- Ccdc78 (coiled-coil domain containing 78): ISO from OMIM; ISO from ClinVar PMID:17576681

Identifier: DOID:0111224
Synonyms: CCDC78-RELATED CONDITION; CNM4; CONGENITAL MYOPATHY WITH INTERNAL NUCLEI AND ATYPICAL CORES
Parent terms: is a autosomal dominant centronuclear myopathy; is a congenital structural myopathy
